# Naxos disease

Organism: Mus musculus
Source: Alliance of Genome Resources disease annotations
Evidence codes: IEA electronic annotation

A nonepidermolytic palmoplantar keratoderma that is characterized by palmoplantar keratoderma, woolly hair and arrhythmogenic right ventricular cardiomyopathy and that has material basis in homozygous mutation in the plakoglobin gene on chromosome 17q21.

Associated genes (1):
- Jup (junction plakoglobin): implicated via orthology, IEA based on JUP (Hsa)

Further genes annotated to more specific terms (1):
- Dsp (desmoplakin)

Identifier: DOID:0080551
Synonyms: arrhythmogenic right ventricular cardiomyopathy with skin, hair, and nail abnormalities; keratosis palmoplantaris with arrhythmogenic cardiomyopathy; Mal de Naxos; NXD; palmoplantar keratoderma with arrhythmogenic right ventricular cardiomyopathy and woolly hair; woolly hair, palmoplantar keratoderma, and cardiac abnormalities
Parent terms: is a nonepidermolytic palmoplantar keratoderma; is a arrhythmogenic right ventricular cardiomyopathy; is a hair disease
Child terms with annotated genes: Carvajal syndrome (1)
